attachment of mitotic spindle microtubules to kinetochore
Saccharomyces cerevisiae S288C, Gene Ontology annotations

The cellular process in which spindle microtubules become physically associated with the proteins making up the kinetochore complex in mitosis.

Identifier: GO:0051315
Synonyms: attachment of spindle microtubules to kinetochore involved in mitosis; attachment of spindle microtubules to kinetochore involved in mitotic sister chromatid segregation; attachment of spindle microtubules to mitotic chromosome
Parent terms: is a attachment of spindle microtubules to kinetochore; is a mitotic cell cycle process; part of mitotic metaphase chromosome alignment
Child terms with annotated genes: mitotic sister chromatid biorientation (14)
Aspect: biological process
Evidence codes: IBA biological aspect of ancestor; IEA electronic annotation; IMP mutant phenotype

Genes annotated directly (2):
- NDC80 (kinetochore-associated Ndc80 complex subunit NDC80): involved in, IEA; IBA
- IRC15 (Irc15p): involved in, IMP PMID:19285398

Genes annotated directly: involved in, IBA (4):
MIF2, MAD1, CSM1, NUF2

Further genes annotated to more specific terms (13):
SPC19 DAD4 ASK1 DAD3 SPC34 SPC105 STU2 DAD1 DAD2 DUO1 CDC28 HSK3 DAM1
